PMC7781331 F2
Homo sapiens, Enrichr library PFOCR Pathways 2023

Study: PMC7781331
Set type: genes read from a pathway figure of a published paper
Resource: https://pfocr.wikipathways.org/

Genes (12):
- IDH1 (isocitrate dehydrogenase (NADP(+)) 1)
- FAT1 (FAT atypical cadherin 1)
- PCK2 (phosphoenolpyruvate carboxykinase 2, mitochondrial)
- FBP1 (fructose-bisphosphatase 1)
- PGK1 (phosphoglycerate kinase 1)
- PDHA1 (pyruvate dehydrogenase E1 subunit alpha 1)
- TPI1 (triosephosphate isomerase 1)
- AMH (anti-Mullerian hormone)
- PCK1 (phosphoenolpyruvate carboxykinase 1)
- FAT3 (FAT atypical cadherin 3)
- ART1 (ADP-ribosyltransferase 1)
- GPD1 (glycerol-3-phosphate dehydrogenase 1)
